Factor: ZBTB40 (zinc finger and BTB domain containing 40) (part 4 of 5)
Species: Homo sapiens
Database: GTRD 20.06
Method: at least one ChIP-seq meta-cluster of the factor in the promoter, -1000 to +100 bp from the transcription start site

Bound genes, continued:
LOC101927702, SDCBP2-AS1, SEC23IP, NRIP1, DAP-DT, ARRDC3, MIR145, HSPA9, DLX4, OXA1L, POLDIP3, ZCCHC2, CRLF3, KDM5A, MARF1, ZNF692, ARL6IP4, IMP4, ENSG00000283023, RPSA, ENSG00000266865, COQ7-DT, TENT5B, POLR2M, COQ9,
COASY, TP53BP1, ETFDH, ZNF696, ENSG00000256591, RDH14, CDIPT, NGLY1, POM121C, ENSG00000267765, PISD, ENSG00000258704, SLF1, ENSG00000267990, LOC101929270, E2F4, PCYT1A, SMARCD2, GMCL1, ETNK2, ENSG00000267905, KIAA1217, C8orf58, RPL21P96, ZNF30,
EPB41, ZNF467, ZNF280B, IQGAP2-AS1, AC136475.3, RAD21, NADSYN1, BRMS1, RASAL2-AS1, PALLD, KLHL26, HSPB6, DPEP2NB, ENSG00000246877, LBHD1, MALAT1, NPTN, SNORD15A, HAUS5, PEDS1, RRP1, AC254633.1, TOMM22, AC053503.5, TPRG1L,
SLCO3A1, FANCG, ANKRD13D, NACA4P, BCS1L, RBSN, ENSG00000274430, CRLS1, KHDC4, PNRC2, G3BP2, AL590385.1, ARFIP1, RPS6KA4, UBAP1, ZNF230, BTNL12P, RFC5, NTAQ1, KCTD13, PUS1, ZNF280A, RAB1B, NECTIN2, ENSG00000274775,
VPS39, ENSA, SLC35C1, TBCB, AC134682.1, RABL2B, CTSS, ARK2N, MRPL33, CLPX, CFAP65, KIAA0087, DSCR9, CNN2, POLR3E, KAAG1, TM2D1, CFAP299, ADORA3, GPR35, H2AL3, ARID3B, MSANTD4, HELQ, ENSG00000283189,
CCDC127, LINC00160, SCML2, SRPK2, ENSG00000228791, UBE2F, ARFGEF2, CYTH2, GLB1L, ENSG00000237679, ZNF221, ASAP3, DCXR-DT, PSMB2, RPS6KA2, VPS28, RNA5SP146, ACTR3, ITGA2B, GEMIN7, MIR34AHG, ATP6V0A1, BCDIN3D, RN7SL525P, TPD52L1,
SPART, AC099811.1, SCARNA2, UQCR10, MRPS33, VEGFA, MCM8-AS1, MEX3C, TTC13, PMS2, ZNF222, POLR2I, ENSG00000272762, ZNF605, PPP6R1, ZNF782, AP002478.2, DCAF8, THRAP3P1, DCLRE1A, SNORD95, RNA5SP152, SBDSP1, LOC124907890, MRPL3,
HEXIM1, CCDC47, ZNF628, ZNF26, PACS2, SETX, INTS7, WDR83, PTP4A3, SMYD2, ASRGL1, ENSG00000253567, ENSG00000279799, IGFLR1, B9D2, KLC1, ENSG00000243280, ENSG00000235370, ORMDL3, AC010761.2, LOC101929021, MAP1LC3B, IPO8, ANKRD42, PTPRH,
ZNF225, C1GALT1C1, PTK7, NCAPH2, ENSG00000268744, RN7SKP192, AC092807.3, FUT6, LYSET, PHF11, SEC61G, HMGB2, ZNF571, RNU5F-7P, RAB28, AQR, OSBPL6, SPRYD7, ZNF217, SSR1, PAIP1, CWC15, ANKRD40, LIMD1, KRTDAP,
LINC01168, AC112220.2, ENSG00000260103, SOCS4, MAPK8IP1, PROSER3, AP3M1, LRRC14, SINHCAF, SLC17A2, MIR3928, DMXL1, ENSG00000226314, TBC1D19, ENSG00000225741, ENSG00000254635, ACVR1, PHF12, TASOR2, LCN2, TPP2, ATAD2, ENSG00000226864, ENSG00000273015, AC005520.5,
AL122035.2, SPINT2, HJURP, PRKAG1, RN7SKP168, SUPT6H, PLPBP, MARCHF6, MPC1, CPNE7, LOC124903667, LINC02093, A2M-AS1, RSBN1L, PKNOX1, SLC25A44, METTL6, DDX27, RUSF1, ZFHX3, ENSG00000260537, TULP2, EIF3I, BCLAF1, ETNK1,
ENSG00000258620, TTC12, BCAN-AS2, ENSG00000280440, ENSG00000230955, AC104564.4, TMEM115, EGLN2, ELOVL7, KBTBD11-OT1, NAV2-AS5, CLASP1, RGS5, VIM-AS1, PSMA1, ECPAS, UQCRC2, P4HTM, PTPN23-DT, ZNF177, ARL5B, TMEM218, YDJC, DCAF17, PNMA8C,
ENSG00000277072, SPAG4, THAP5, LOC124900179, CRCP, AC242426.2, ID2, KIAA0753, NSL1, CPED1, SH2D6, ENSG00000266604, RN7SL444P, MCOLN3, AL158835.2, SDF2L1, GOLGA7, TMEM53, H3-3A, RNF6, ENSG00000225513, SRRM1, VPS11, IGF2BP3, ECE1,
TMEM187, GMDS, SLC31A2, IFT56, AC105137.2, LYPLA1, DCAF6, LMO2, SLC39A1, LSM11, TM7SF3, NUDT9, FKBP2, KDM5C, CAPZA2, ENSG00000224616, CFAP210, LOC124904613, ZNF319, WDR55, KIFC1, ARMC8, KIF3C, AL139412.1, OXNAD1,
MORF4L2, FASTKD5, TMEM177, ZNF202, ENSG00000260806, STK35, RPS6KA1, COXFA4, Z95114.4, P2RX6, ENSG00000231793, ERP44, BOD1L1, LINC01056, MIGA2, IL36RN, AC073288.2, RNF169, WDR31, DHFR, ENSG00000111850, CKS1B, METTL26, COPA, DGAT2L7P,
FMNL1, MPV17, ENSG00000232903, C1RL, CTRB1, RPS15, FERMT1, AC021422.1, AC005779.2, UBE2V1P4, STOML2, AL445218.1, PPP4C, ROMO1, SLC35E4, DUS4L, MCM7, ZNF12, NBAS, DDB2, ENSG00000231334, ZNF587B, UBE2M, LUCAT1, HSPA6,
NR1H2, LOC105375523, AC100835.1, ZNF521, DGKG, AC128709.1, LMLN, BCR, FDPS, CCDC144NL, HAGH, TPI1P2, TMEM68, ENSG00000223725, CTTNBP2NL, PDXP, BORA, SUN2, TUBGCP6, RAP1A, GATAD1, HRC, HGD, GNPTG, DYNC2I2,
TMA7B, MLF1, ZNF45, CDC45, AC114488.3, WASHC2FP, CAMK2D, AFG2A, ENSG00000259467, THNSL1, MYH7B, HNRNPLL, EHHADH, ENSG00000234962, RCE1, USP38-DT, SGMS1, NORAD, SARAF, MED17, PRMT5, TATDN3, HDAC1, UBE2J2, CEP41,
MRPL49, RDH10-AS1, LINC01806, TENT5C-DT, ANXA2, ZMAT1, CRTC2, BSPRY, ENSG00000184220, ENSG00000178636, CACNA2D2, SMS, FAM13A, CHMP4B, SPRING1, ERC1, AL020997.2, BRIX1, GNAL, RCOR1, ENSG00000259522, ENSG00000250264, SCRN2, EFL1, COG5,
CINP, ANG, SEC61G-DT, ZNF329, AL138831.1, FRMPD1, MIR4645, TTC1, ENKUR, UNK, AC096992.2, DBT, RPS21, ATP1B1, CLPB, LMTK3, MIR373, LRRC59, SUDS3, KMT2E, LYRM2, GATC, AC091062.1, ZNF8, IQCK,
ENSG00000279448, ENSG00000269110, SLC67A1, TBX15, ENSG00000274823, LINC00528, PLEKHH3, DISP2, ENSG00000259983, ENSG00000235058, C8orf82, LMF1, TRMT1, DENND4B, MFAP1, ZNF446, SHLD1, TENT5C, PRMT1, PRDM1, CTDSPL2, AL645608.8, PDE6D, H2BC9, PIPOX,
SHPK, LOC101927259, YPEL5, ZNF2, LRRC57, TARBP1, AC008655.2, ENSG00000230091, PACS1, ITGB2, PIGF, PPP2R5E, CRIPT, MGAT5, SRGAP3, TYW1, TK2, ZFHX3-AS1, ENSG00000261485, MIR4422HG, SENP7, ENSG00000260526, NEDD9, LONP1, AC079801.1,
AC008269.2, NUSAP1, SDHAF2, DPF3, RIOK2, GOLGA8B, TSLIG1, EPHX2, ENSG00000231471, EPC1, TPM1, AKAP7, NUMA1, DOCK9, PUS3, SNHG29, FUNDC1, ZNF888, NDEL1, CUL4A, ERCC4, FBXW9, IRGQ, SLC38A2, ZNF492,
TNRC18, ENSG00000223508, ARID2, KLHL28, ENSG00000178882, DDX31, ETS2, EXD2, CLDN7, PPM1G, DYNC1I2, PWWP2A, LIMK1, GGCX, C16orf46-AS1, AC114489.1, ENSG00000120341, TEAD1, SLC35A2, C8G, AC118553.1, CCZ1, ENSG00000247735, NOL7, CNPY2,
ENSG00000247199, YARS2, RPS9, ENSG00000253603, CLDN14-AS1, ZNF550, S100Z, AL161668.1, HEIH, RIOX2, EGR4, CD46P1, RNVU1-19, RNU2-63P, NUPR1, DRC8, STOX1, NDUFA3, NR4A2, ADAMTSL4, TPP1, MYH9, ZNF546, SORBS3, DGCR10,
DUS1L, CSNK1G2, DCAF12, ENSG00000228121, TALDO1, ATP5PO, PMS2CL, POU6F2, AK4, CCDC152, SACK1D, ZDHHC8, PLAC1, HMCN1, TCF3, RSRP1, TMEM191B, GDF11, AMIGO1, PRKCZ, AL390856.1, TAOK1, RNY1, RPL13, CTDSP2,
SNHG1, ENSG00000276185, OR52N3P, AC136475.5, KIFC3, MIR548I2, RPS29, NADK, GGA3, LIN7C, GIT1, HMBOX1, SLC25A23, WDR45B, HNRNPH3, CHCHD6, AGRN, AC074044.1, AF131215.7, SLC9A6, RPP14, AC007663.3, TOR3A, IGBP1, CLK2,
PSMD14-DT, PPP1R10, KISS1R, AC092119.3, GTF3C1, LENG8, ENSG00000174840, COMMD4, AHCYL2, TSEN15, CEP350, DNA2, ENSG00000267280, HTATSF1, ENSG00000272269, YEATS2, DDX11, EIF4EBP2, PSEN2, TXNL4B, LOC124904154, ZNF621, TMEM186, NFS1, PGS1,
KLC4, CCS, OBSCN-AS1, ZMYM1, ENSG00000259066, EFCAB14, ENSG00000238290, UBTF, ZNF79, MOCS1, C6orf136, ENSG00000269139, EML2-AS1, ZNF692-DT, UBA52, CDK7, MIR548H4, NCOA5, PADI2, PROSER2-AS1, SLC39A11, AKAP8, FRA10AC1, OTUD5, ZNF599,
EFCAB6, HCP5, TLR5, MTERF4, EEIG1, RNU5B-4P, TEX2, SIAE, PCNX3, INKA2, TMEM161B-DT, CALM3, SS18L2, SNCG, CEP20, ZNF530, ENSG00000276302, HLA-E, LOC101928087, OXA1L-DT, ZNF510, ENSG00000177337, ACAT2, ENSG00000263829, XPO7,
ADPGK, ZNF84-DT, PNRC1, FBXL9P, ZNF268, ADNP2, TUSC2, ATF6, ANKRA2, FBXO6, ZC2HC1C, AC092902.2, AC011468.5, AIMP1, ST13, NTPCR, C16orf46, AP1S1, MICALL1, SBNO2, RN7SKP238, ZNF211, KPNB1-DT, POLR1G, CIRSR,
CNNM3, TMEM223, KAT6B, TAGLN2P2, DNAAF10, EN1, WASF2, CSPP1, CUX1, ENSG00000255517, PRPF6, UBAC2, TGS1, POLR3A, PRADC1, TNIP2, NOL10, ENSG00000262633, KCTD21-AS1, ZNF540, TIMM13, ZNF436-AS1, KLHL36, ANXA11, AC015853.2,
URGCP-MRPS24, DNAAF3-AS1, MSH3, ATAD3A, LPIN1, TRMT6, ACBD3, ITGB1-DT, ST6GAL1, MTLN, ENSG00000272617, IDNK, NMD3, LSM1, LIPT1, APRT, ATXN2-AS, ENSG00000255508, ENSG00000235042, C15orf61, LINC01145, CPB2-AS1, TSC22D1, ENSG00000224897, ENSG00000225975,
VWA8-AS1, EHD3, ERICH6, C15orf40, ZBTB8A, LCDR, FAM76B, FIGNL1, RABEP1, PRXL2C, NCSTN, CEACAM21, ENSG00000256566, GARS1, EEF2K, KPNA4, RXFP4, ENSG00000250247, CEP57, CEP295, ATXN7L2, STX16, C2CD2, RECQL5, FAM193B,
FBXL5, SNORA48, MMADHC, VKORC1, IL5RA, MEX3B, DUSP19, GFOD2, DLGAP5, NOP9, SEPTIN9, CFAP97, CZIB-DT, HERC2P9, PEMT, TTC36-AS1, RAB37, ATP1B3, CIMIP6, SH3TC1, DENR, FAM114A2, RAC1, DNAJB4, BICRA,
PRR13, AC008406.3, TRA2B, NDUFB7, MAPK6-DT, GYPB, MREG, NAPA, PRRC2A, RPUSD4, SNRPG, CDC16, CRELD1, PRKX, RPS6KC1, COPS7A, LOC100420647, DCTPP1, SMIM10, MBD4, CCNC, LOC101929609, SKA1, DPY30, NMRAL1,
GBF1, ENSG00000262099, ATP7B, LINC00355, ENSG00000244036, TUBB8, TSSK3, RRP15, OFD1, C20orf203, PRPF18, GRHL3, SLC41A3-AS1, AC020900.1, ENSG00000105889, MEF2C-AS1, ANKS1A, ARL14EPL, AC007663.4, ISY1-RAB43, UBE2G2, INTS4, ABHD16A, EXOC7, SEMA6A,
GFPT1, RN7SL443P, ANGEL2, KCTD9, ENSG00000255977, RBBP4, POLM, TANC1, GNRHR2, NDUFS1, ENSG00000280129, CSTF2, MAP3K1, RB1CC1, AVIL, KIN, DRG2, ZNF816-ZNF321P, PITPNC1, PNPO, SUGT1P4-STRA6LP-CCDC180, ZNF501, ENSG00000214533, TIAL1P1, MANSC1,
REV3L, FAM78B, ENSG00000149557, ENSG00000261831, SCNN1B, CNOT7, DHFR2, ANKRD9, DOLK, REXO5, ROPN1L, ENSG00000260057, SLC49A4, ZNF843, JPT1, RFC2, AC135050.5, TTLL9, DCAF15, CIRBP-AS1, EXOSC6, ENSG00000234261, GPR85, STX1B, HSD17B11,
TTC14, DNPEP, NFIA, RRP36, SGO2, LHX4, JRK, RAE1, GON4L, ALG5, NRSN2, TMEM120B, KATNAL2, MEIS2, OTX1, USP4, RPL32, TMED7-TICAM2, GHDC, LSM4, LINC01287, NACA, DUT, TRADD, GPANK1,
RHOH, PDCD4, GALK1, LINC00504, TAF6, DDX46, ENSG00000176124, TBC1D23, AP000692.2, ENSG00000260395, PPP1R14B, SDHB, ELOVL5, ERP29, CGB7, DPH6-DT, AAAS, MIR548AW, PSD4, ENSG00000283108, BBIP1, AC136475.7, C1orf105, WIZ, SMIM19,
ENSG00000228782, AC027279.2, COSMOC, AC092468.1, UBA6-DT, URB2, RPS4X, FEZ2, ENSG00000250202, ZFTRAF1, ENSG00000236617, AC002310.2, RNF121, TSLIG2, TLE5, AC140725.1, PEDS1-UBE2V1, KCNN4, KIF23-AS1, SLBP, TOMM20, SELENON, FARS2, OSGEP, PARG,
FRMD8, NDUFV1, MEF2D, RESF1, SLC12A8, GPBP1L1, MIR7-3HG, SKIDA1, FBXL17, AL137802.1, DGCR8, PRXL2B, PRKCE, KCNH4, FIZ1, LINC00200, ZNF678, GABARAPL2, NCKAP5, GGT1, ZNF670-ZNF695, MIR320A, AKT1S1, ZNF595, HIKESHI,
SPSB3, PLCB2, ENSG00000217094, XBP1, SLC14A2, ENSG00000251151, H2AC15, WDR74, IKBKB-DT, ENSG00000230530, TRIQK, C19orf47, CCNE1, ZNF121, GEN1, PARK7, XRRA1, SGPL1, FAM168A, SH3KBP1, DEPDC5, AC004771.4, GOLGA5, CHAC2, ENSG00000227540,
TRIP11, PLCXD1, ITFG1, ENSG00000225511, H1-3, SKP1, ZNF75D, EHBP1L1, AL449266.1, PEX5, ABCA17P, ASTE1, MEIOB, SNORA50C, ZFP64, SERPINH1, AGBL5-AS1, WTAP, GUK1, PRPF38B, CHMP7, ENSG00000282206, RNA5SP60, AL731577.2, SYN1,
GLB1, SPSB1, CLK3, ARID1B, MARS1, ENSG00000228293, CDC14A, WDR37, HMMR, SEPTIN5, ENSG00000268230, AC245014.1, FOXP4-AS1, EFCAB13, ENSG00000280447, GNA13, MIR3681HG, MRNIP-DT, PLEKHM1, CUL2, UAP1, ENSG00000280151, ENSG00000279354, RIIAD1, TMEM232,
C8orf33, TTLL1, CACTIN, THRAP3, IPMK, SLC52A2, HIPK3, PTRHD1, CENPP, GLYATL1-AS1, RUBCN, AC009305.1, GOLGA3, C2orf92, CPSF3, B4GAT1, MAIP1, C17orf100, ENSG00000272192, AL358933.1, PARP1, IL11RA, ENSG00000283451, ENSG00000227671, HMG20B,
PHB1, CDK5, FAM174B, LINC00640, ELP3, MIR4472-2, LRFN4, MADD, GINS2, MRPL1, TOP2A, DMAP1, AC090970.2, GNL1, ENSG00000237419, COMMD8, PPARD, MRFAP1, TOP3B, ARMC5, POLDIP2, NUCKS1, COX5B, MRPS30-DT, CRPPA-AS1,
ZDHHC1P1, GNS, PROZ, PSMB3, RDH10, ENSG00000271361, HCN3, ZNF169, RAB3GAP2, APOBEC3D, SLC38A6, HNRNPM, RIPK2, PATZ1, SLC38A4-AS1, HIGD1AP13, CCNL1, PHF3, LOC124904890, ACTN1, H2BC21, ADAM17, SULT1A2, RPN1, RICTOR,
NME1-NME2, PSMA3-AS1, LINC02961, AC025283.2, RAPGEF6, DDX17, SPRED1, BATF2, IFT22, FRMD4A, OSBPL7, ENSG00000133961, AC133552.5, ULBP1, SEC62, MPDU1-AS1, PARD6A, MYL6, HOXC5, THG1L, ENSG00000283352, ARIH1, WDTC1, HIVEP1, C10orf95-AS1,
ASPH, CCNG1, SRSF2, AC103808.3, H1-4, AFG3L1P, WDR5, ITM2C, SLC6A6, DMWD, EIF3L, LINC00334, SPATA20, ENSG00000257830, LOC124900228, MTHFSD, FOLR1-AS1, HOXC10, TRIM67, BTN3A1, RN7SL824P, SLC10A3, CENPX, ZNF143-AS1, TBCK,
MELTF-AS1, ROBO3, ENSG00000279126, LZTFL1, SRSF4, TWSG1-DT, KRT8, DSCR4, CLPTM1L, MAD2L1BP, PLA2G6, AL360012.1, GPR19, YIPF7, ENSG00000218198, MMS22L, AC069185.1, SCLT1, SPEF1, CNOT2, GSTO1, KCNK5, FAM218A, ZNF226, SLC9A1,
SSR2, PRELID3B, METTL4, ENSG00000231397, EPHB1, RPL9, ENSG00000261242, PLEKHN1, PTGES3L-AARSD1, CRTC1, USP33, MTND5P25, SLC26A11, PRKAB2, AC006483.2, ALG2, RBM42, ENSG00000004866, GHITM, KDM4C, CNOT3, FAM21EP, NOC2LP1, ZFP41, DDX42,
MFF-DT, FBXW8, LINC01686, EMILIN2, SAAL1, SF3A1, FAM120AOS, LINC01465, RNU1-1, PSMG2, CCDC121, TMEM64, LINC00869, TMEM51, AC005522.1, TNKS, DLG1, FBXO34-AS1, LUC7L2, ERCC3, BBS10, LRRC40, SNRNP35, LL0XNC01-250H12.3, MPC2,
PDE5A, CNIH4, CUL7, SRP14, ENSG00000279320, FBXO34, TRIM69, S100PBP, CAMLG, NELFB, ZNF786, LOC102467226, LGALS12, PBK, CIAO1, NVL, MATCAP1, MAGT1, UBE2I, ZBTB4, CD2AP, GLUD1P3, AP001178.1, ADAT1, ENSG00000186704,
MIR548AP, ENSG00000272645, SNRK, HYPK, HEPH, TBP, WNK2, BCL7B, BCYRN1, KRABD1, CD163L1, PPP2CB, PGK1, ENSG00000214826, TIMP1, ADAM10, MIB1, TSPEAR-AS1, DRAM2, VOPP1, RPL23AP82, ENSG00000269303, ENSG00000262420, CLK1, METTL23,
TRMT112, CBX5, NCAPG, BNIP3L, PAPOLG, MYOM3, MRPL39, TAF1A, EVI5L, HLTF, REPS1, ENSG00000247324, MITF, DRC12, ATP6V1E2, PANK4, AP001033.2, DENND6B, POLR3C, IPO4, SPC25, SOCS6, ENSG00000263212, DFFA, AL031123.2,
ENSG00000271380, GLYR1, ATF6B, KLHL12, ENSG00000201628, SNORD13, CCDC14, ENSG00000264538, ARPC5L, TTC39A, RAD9B, MCRS1, ENSG00000253961, FAM187A, MPHOSPH9, TRMT10A, OGFOD3, KMT2B, RAB5A, TM4SF19-AS1, APOBR, RABL3, LNC-LBCS, ITGB1, MEIS1,
LINC00471, PROSER2, NXT2, TLCD1, LUZP1, CHMP6, CABLES2, RNASEH2C, ENSG00000273537, ENSG00000197943, ENSG00000145391, HPF1, SNORA13, THAP2, ENSG00000232098, AK9, MTMR4, ENSG00000279212, DAPK1, ARL14EP, IFT52, RABL2A, EIF4EBP1, STXBP4, CISD3,
KPNA5, PIGK, SLC25A13, ADGRE5, PAFAH2, MT-TH, MLXIP, FADS2, ZNF426-DT, ENSG00000223782, SCAND3-AS1, DDI2, DMD, LIPN, DAB2, OTUB1, DDX50, HTD2, LINC02872, ZNF133, PAFAH1B2, AC005828.4, AKR1C1, NDFIP1, DNAJC25-GNG10,
TAPBPL, EFCAB7, AKIRIN1, LINC01397, DNM1, AL049780.2, SRBD1, SYNPO, PSMB7, THAP9, SMIM14, ZBTB37, LINC03050, PCOLCE, TRIP12, CCNE2, COPG1, NCOR1, ENSG00000241721, HCG25, RERE, GNA15-DT, RHEB, Z98884.1, DDX10,
UNC13A, HIRA, TINF2, CFAP298, POLR3F, STK36, ENSG00000231747, AC007950.1, IDH3A, CDCA8, ACADVL, TESPA1, ENSG00000256966, TLK1, VPS26C, GOLGA1, PAX5, PACRG, TDRD6, TMEM147-AS1, ENSG00000253981, SEC16A, ODAD1, ENSG00000262879, LOC107986277,
NOP58, PRAME, FIG4, PALM, VAMP7, ENSG00000256950, DNAJB5-DT, ENSG00000280607, ZNF132, ELP6, DNAH8, ENSG00000258957, LINC00957, TOPORS, ENSG00000272801, LRP3, ENSG00000279491, YTHDF1, ZNF273, ZNF691, FBXO21, MOV10, AC139493.2, LINC00921, TBCCD1,
AC009570.1, ICAM1, EXOC5, SNORA14B, BMS1P4-AGAP5, PDCD2P1, RNPC3, ANKRD13C, FBXO17, NOC4L, ENSG00000249069, DNAAF1, GNAO1-DT, TMSB4X, SNX17, AC110285.6, C22orf39, KGD4, AL138767.1, SLC30A5, FLNA, AC139530.1, AC007881.2, UNKL, GRB2,
ENSG00000268107, ENSG00000226964, SCAMP5, ZNF609, TRDMT1, WASHC3, RUMY1, FMO4, PUDP, DEGS1, CHD8, TPRA1, LINC01366, ALOX12P2, TMEM245, CYBC1, AL645608.1, SLC2A8, PHB2, OPA3, SAC3D1, PTPN21, BTN2A1, RAD51B, EIF4ENIF1,
TACC1, ACO2, TENT4B, FLJ33534, SFTA2, UPP2, ENSG00000179277, TCEA1, LOC124900311, LINC02282, CDC42BPA, AVL9, BLOC1S3, STOML1, ENSG00000280035, ENSG00000176700, KIF1B, NUCB2, COLGALT2, PRIMPOL, ENSG00000268163, GRK3-AS1, NBR1, BORCS7, MAP3K13,
SLC37A4, SMARCD3, BLM, AC004023.1, BDH2, LINC02432, SMARCA5, TPT1, FAM3A, ZSCAN25, MARCHF8, B3GALNT2, TRMT11, SMUG1, ENSG00000267676, ERMP1, CYB561D2, VRK3, TMEM129, DICER1, SLC43A1, MTCO2P12, RNF10, CCRL2, MCMBP,
YKT6, KIF20A, ENSG00000273432, CEP162, STIP1, PDLIM7, UMAD1, ENSG00000204055, BET1L, TNRC6C, ZC3H12C, SLC23A1, PGM5P3-AS1, DIAPH3, CDKL3, BTN3A3, AC104662.2, DAAM1, TMEM140, WWC3, RUNDC1, NPL, REEP6, P3H1, PARS2,
ATP2B4, AC018653.1, ENSG00000217801, MRPL27, DAP3, RABGGTA, ENSG00000181222, ZNF568, VPS50, ENSG00000233246, RNF139, ENSG00000267750, SLC35A4, RAD17, SMARCC2, BMP8A, RILP, FMR1NB, FGF7, PIGZ, GAREM2, METTL21A, EXTL3-AS1, DNAJC1, SNORD118,
CDC42SE2, HSCB, POLR3D, CPSF6, HTT, CFAP251, POLR2K, RMND5A, GORAB-AS1, PTPN1, BARHL1, GLE1, PPOX, RNY4, ENSG00000283411, ZFP1, PRPF38A, STX10, PICALM, TSNAX-DT, AC008667.4, SELENOF, ENSG00000280852, TMEM127, ENSG00000268400,
KAZALD1, PTK6, MINDY3, KCTD6, FKRP, TXNL1, C3orf86P, KLHL18, EMB, SLC6A9, EPOR, CPT2, ZNF668, BRD4, PLEKHM3, U2AF1L4, ABLIM3, ADRA1A, RPL27A, LINC00668, LOC100506474, AATBC, ENSG00000270711, BMI1, ENSG00000279633,
FHOD1, AC004917.1, MAEL, PPP1R35-AS1, ZFAND5, CTNNBL1, ENSG00000278922, ENSG00000257489, SLC60A1, ITGB1BP1, ENSG00000259171, PMM1, ENSG00000228404, PACRG-AS1, HOXC13, CCNY, ENSG00000261595, ZEB1, RRN3, LYSMD2, SPHK2, CTH, CLIP1, AC112219.2, RTN4R,
AC120114.2, DYNLL1, AL353803.4, CENPQ, SMARCD1, ERI2, AC244453.2, INO80B, NFKBIZ, NUCLEOLIN, ZNF213, CCDC83, TRIP6, DRC7, HES1, MIR4734, ANKRD12, AP006287.2, ARFGEF1, RNA5SP493, PSMD3, MICOS10, H2AX, MRPL36, NPEPPSP1,
CHORDC1, ENSG00000250299, ENSG00000260776, GART, TSC1, ISLR2, RNU6-205P, ZSCAN26, TRIM15, IFITM2, OGDHL, CYP17A1, ERCC6L2-AS1, SEMA4A, COMT, STXBP1, DPH7, DNAJC2, RSL1D1, ANAPC2, TECPR1, C21orf58, ENSG00000273184, UQCC6, SESN3,
UBASH3A, NSFL1C, SELENOOLP, AP001269.4, TMEM243, MAPK6, TUBB2A, ZNF343, TRMO, CEP126, DLG5, CCDC93, NONO, SLAMF8, OIP5-AS1, OLFM2, PRMT7, ATF7-NPFF, LYPLA2, TTC16, PSMD11, BCL2L1, ARSA, CHRAC1, LPIN2,
MDC1, SDR39U1, MYL12A, CTCFL, PLXNC1, PDE7A, SF3B4, BCL2L13, ENSG00000237971, EFCAB11, WASL-DT, TNFRSF1B, SMIM20, TP53RK, ACVR2B, CLUHP3, RALA, CCNB1IP1, MTREX, SCRG1, ENSG00000279777, C6orf62, OLFM1, CTDNEP1, CA8,
CRY1, ENSG00000228201, NFE2L1-DT, AC027307.1, ENSG00000279430, TOR1B, TEX14, ENSG00000170919, TMEM39A, CNOT8, RNF25, ANKMY1, MAFTRR, TMEM234, DNAH1, ENSG00000254860, CDC37L1, ANKRD53, SMG5, MACF1, UBE2D4, LOC105274304, ENSG00000231770, CYBRD1, RFTN1,
DGKD, AL359711.2, AP3D1, SRRD, ENSG00000256128, PTPN7, FRG1, DIO1, GOLIM4, ENSG00000283563, ZNF778-DT, RNF4, SLC25A36, PTPDC1, POMT1, NARF, BUB3, RAD51AP1, SLC16A5, ADAMTS3, CNTROB, CS, RPL17-C18orf32, MMACHC, TMEM123,
ENSG00000203761, KIAA1586, NCKAP1, GNB1-DT, CIAO2B, SLC29A4, SPINK4, FSD1, PRR9, EXD3, Z98752.4, AC087239.1, GTPBP2, WRAP73, VPS9D1, CHID1, BOLA1, ZFP36L2, ZNF397, CDR2, TMEM222, DNASE1, MIR378A, ENSG00000231584, ZFP30,
DDX18P1, RNU4ATAC, MAP3K8, CELF1, AUNIP, RPL10P7, FOXN3, SPESP1, SEC24C, MAT1A, TPX2, KRAS, AC007250.1, NUP58, SCAF1, SLC27A5, ZNF25, RWDD4, MAP2K1, ICMT, CFAP95, AMN1, NFYA, ZGPAT, SPCS3,
RNU6-782P, CHGB, RAB23, ENSG00000282995, PPP2R5C, SLC15A4, ATP13A4, WDR81, RN7SL1, STYXL1, EML2, SPAG9, POLR1F, DMAC2, NUCB1-AS1, ENSG00000228903, BACC1, AL161729.1, AC026803.2, LYRM7, IQCH, SNAPIN, AC104123.1, CSKMT, ZBTB18,
TRGJP2, TRAPPC9, KMT2A, DSCR8, UBE2G1, ENSG00000223475, PARP12, NUP98, B4GALT2, ARMC7, MAPKAPK5-AS1, CSMD1, OSCAR, TNFRSF10A, SH2D5, SRD5A3-AS1, OTUD4, LEMD3, UFSP2, GALE, BBLN, RASA1, UPF3B, THOC2, NUDCD2,
TJP3, SAV1, GDAP1, LINC01347, MIR4729, BTRC, NMBR, PLEKHF1, GTPBP4, NIPSNAP3B, PIK3C2B, ZNF432, DNAH9, H2AC13, MTNAP1, AL645939.4, LINC02863, MCM3AP, DDX19A-DT, LINC01258, LINC02985, SNX25, LRRC74B, EGR1, SELENOI,
WFS1, TARBP2, TMEM131, EVL, ENSG00000278778, ZBTB34, LRP10, THAP3P1, SCRT1, PRMT6, NCAPG2, ENSG00000248161, HABP2, SQSTM1, H6PD, TIMM23B, SREK1, ENSG00000249406, ENSG00000283485, IMPA1, AC008280.3, PER1, SNAP25-AS1, LLPH-DT, TMEM230,
GSDMD, RAB5C, NEK8, PUM3, HIPK1, INPP4A, CLOCK, AXIN1, CMC1, PFDN1, RUNX1T1, KRIT1, SYNRG, AL137802.2, FBXL4, SCARNA13, HSF2BP, ZCRB1, NUP93, AC005256.1, ARFIP2, MCM2, TMSB4XP4, SNTG2, SLC50A1,
NCAPH, AGPAT1, ANO7, FLAD1, POLR1C, CAMKMT, ZNF282, RAB11FIP1, POC5, ACTL8, AC016027.1, FEM1C, SNF8, TARS2, CDK13, NAE1, POLRMT, SLC35B4, RBL1, AL022313.2, NCLN, MPP1, FUT1, LETMD1, ENSG00000258529,
GRK6, GJC2, PRPSAP1, SNAI1, ARRDC2, SAE1, RAB29, ZNF302, ZNF445, PANK2, ZNF227, ZNF56P, ENSG00000255292, MTMR10, STMN1, MICU2, ENSG00000142539, TSNAX, TIMMDC1, SH3GLB2, MT-TP, CR1L, SELENOK, KRT18, CEP55,
KRTCAP2, PDCD2L, CLN3, TTBK1, WAPL-DT, RNMT, ZNRD2, RGS16, TLN1, METTL5, CCP110, RFX2-AS1, H2AC12, SNHG5, ENSG00000236200, AL353708.1, KCNQ2, PLD1, SH3BP5L, NHLRC3, FSIP1, IL6R, HARS2, EEF1E1, AC002310.4,
MIER3, TRIAP1, ADAM19, GGPS1, ARHGEF40, ALPL, SLC4A1AP, LOC124900425, LINC01898, MFSD8, BMP1, KDF1, HHATL, ATP2A3, CDC73, MIR4309, ENSG00000266575, PEX13, NEURL2, ENSG00000272086, RNF32-DT, SYS1-DBNDD2, AL031432.3, GTF2IP12, MAP3K12,
VPS13C, HNRNPA2B1, DAXX, EEA1, LRRN3, SNORD104, PRRT2, GEMIN2, GTF2H2C, ENSG00000248668, ENSG00000257221, ENSG00000120709, FAF2, ENSG00000251298, SUMO3, POLK, COX8A, ENSG00000265428, SHQ1, FAM8A1, PDF, SMIM12, DIPK2A, FERRY3, AP4E1,
UBR2, TRMT44, ENSG00000256206, ENSG00000229666, RIN3, RHBDD1, ZNF101, BAG1, AC011731.1, SMC4, MTG2, ACTR8, ENSG00000279005, ATP5MC2, ENSG00000225675, RIBC1, EDEM1, NDUFS6, ZNF594-DT, ENSG00000265342, PMF1-BGLAP, ATP5MC1, ENSG00000224988, ENSG00000259370, MIDEAS,
LINC03135, ITSN1, CIAPIN1, MIR194-1, STMP1, SPAG17, AC145285.6, TOB2, IL1R1, AC010487.3, SIPA1L1, PPM1F, AF129075.2, ANKRD28, SLC22A23, ZBTB14, KCNH6, TYK2, FAM222B, SIN3A, MELK, ALDH16A1, AKAP19, TBK1, NCOA2,
LINC02356, NR3C1, SUPT7L, ENSG00000268364, MINDY4, ZNF490, ENSG00000256407, ZNF358, BAZ2B, FANCM, TCF12, SPCS1, ANKRD39, ADAM29, NOS3, RN7SL342P, VCF2, EEF1A1P23, ENSG00000259080, RIOK3, DCTN5, RBM45, GABPA, AOPEP, ENSG00000267121,
MOCOS, WDR70, ENSG00000256164, R3HCC1, ARHGEF17, ART5, CNOT11, ERI1, TM9SF1, STIM2, ALYREF, AL109945.1, ASB15-AS1, AFG2B, CPLANE1, RCOR2, KPTN, ENSG00000215177, POLG, ENSG00000260498, TRAPPC4, SNX14, GTF3C3, G6PC3, GALNS,
ENSG00000225880, IQUB, RMP64, NDE1, CTSA, GPN1, ENSG00000261067, TIGD5, ST8SIA6-AS1, WIPF2, SMYD5, CZIB, ZBTB48, WDR35-DT, DNAJA1, AL583839.1, LIX1L, AC009118.2, MIR4441, BTF3L4, SELENBP1, ENSG00000280417, BCL2, DDX51, SART1,
AC010198.1, ENSG00000261832, MTHFS, TBC1D1, NBPF19, SHANK2, ECT2, HEMK1, MIR155HG, ENSG00000246263, KCTD14, HSPA5-DT, CHMP4C, RPS27A, COX11, RPS24, TNFAIP3, GTF2A1, LNPK, WHRN, ARHGEF37, UQCC1, KCNC4-DT, KDELR1, ENSG00000260521,
ZBTB11, APEX1, SCAF8, ENSG00000281311, DONSON, SCN4B, NPPB, TXNDC2, LRCH4, ENSG00000274259, IGF2BP1, SLC35E3, TATDN1, ENSG00000233483, TIMM10, RAD51, QSOX1, MLLT6, ABRAXAS2, TFDP1, CFAP20, ENSG00000254979, LOC124903037, MYH9-DT, MDM4,
HMGN4, OSBP2, CCDC30, PHF13, PSMD13, MZT2B, TRAF6, CKLF, IRF1, BCL2L2-PABPN1, RN7SKP116, FAM220A, ESRP2, KDM2B, ENSG00000264116, MBOAT7, SYT14, FGD5-AS1, SEC11C, RPL36, MIR301B, ICE2, ZNF789, FOXN2, ZPBP
